Disease: adult pineal parenchymal tumor
Species: Xenopus laevis
Database: Alliance of Genome Resources disease annotations
Identifier: DOID:5031
Synonyms: adult pineal parenchymal neoplasm
Parent terms: is a pineal gland cancer
Evidence codes: IEA electronic annotation

Associated genes (2):
- mki67.L (marker of proliferation Ki-67 L homeolog): marker via orthology, IEA based on MKI67 (Hsa)
- mki67.S (marker of proliferation Ki-67 S homeolog): marker via orthology, IEA based on MKI67 (Hsa)
